# histone H3-K4 acetylation (GO:0043973)

Organism: Homo sapiens
Source: miEAA, GO Annotations indirect mature

microRNAs (58):
- hsa-miR-101-3p
- hsa-miR-1296-3p
- hsa-miR-1343-5p
- hsa-miR-1909-3p
- hsa-miR-1972
- hsa-miR-198
- hsa-miR-214-3p
- hsa-miR-215-3p
- hsa-miR-3123
- hsa-miR-3144-5p
- hsa-miR-3150a-3p
- hsa-miR-3175
- hsa-miR-3191-3p
- hsa-miR-3616-3p
- hsa-miR-3619-5p
- hsa-miR-3910
- hsa-miR-3919
- hsa-miR-4259
- hsa-miR-4266
- hsa-miR-4425
- hsa-miR-4436b-3p
- hsa-miR-4481
- hsa-miR-450b-3p
- hsa-miR-4632-5p
- hsa-miR-4652-5p
- hsa-miR-4668-5p
- hsa-miR-4695-5p
- hsa-miR-4745-5p
- hsa-miR-4779
- hsa-miR-491-5p
- hsa-miR-5089-5p
- hsa-miR-5187-5p
- hsa-miR-520a-5p
- hsa-miR-525-5p
- hsa-miR-548an
- hsa-miR-582-5p
- hsa-miR-6077
- hsa-miR-6504-3p
- hsa-miR-6510-5p
- hsa-miR-6513-5p
- hsa-miR-6722-3p
- hsa-miR-6728-5p
- hsa-miR-6735-5p
- hsa-miR-6753-3p
- hsa-miR-6758-5p
- hsa-miR-6763-5p
- hsa-miR-6773-3p
- hsa-miR-6810-5p
- hsa-miR-6825-5p
- hsa-miR-6856-5p
- hsa-miR-6873-5p
- hsa-miR-6879-5p
- hsa-miR-7107-3p
- hsa-miR-761
- hsa-miR-769-3p
- hsa-miR-7843-5p
- hsa-miR-939-5p
- hsa-miR-9500
